GO term: myosin VI binding
Species: Bos taurus
Database: Gene Ontology annotations
Description: Binding to a class VI myosin. The myosin VI heavy chain has a single IQ motif in the neck and a tail region with a coiled coil domain followed by a unique globular domain, a unique insertion that enables myosin VI to move towards the pointed or minus end of actin filaments.
Identifier: GO:0070853
Parent terms: is a myosin binding
Child terms with annotated genes: myosin VI light chain binding (1)
Aspect: molecular function
Evidence codes: IEA electronic annotation

Genes annotated directly (1):
- LMTK2 (lemur tyrosine kinase 2): enables, IEA

Further genes annotated to more specific terms (1):
- IQGAP3 (IQ motif containing GTPase activating protein 3)
